Transcription factor: RAX (retina and anterior neural fold homeobox)
Species: Homo sapiens
Database: ChEA3, Enrichr query co-occurrence library
Content: the 300 genes that most often appear with the factor in gene lists submitted for enrichment analysis

Co-occurring genes (291):
LHX2, PAX6, OTX2, SLC6A2, ONECUT2, LHX5, SIX3, GBX2, PAX7, ONECUT1, CACNA1A, FEZF2, SALL3, EN1, FOXB1, OTX1, DLX5, NR2E1, UNCX, NR5A1, SIX6, PITX2, SOX2, ZIC1, GATA4,
EN2, MSX2, BARX1, PAX3, BARHL2, FOXC2, PAX5, EVX1, EOMES, PTP4A3, LMX1B, SP8, FOXQ1, CYP26A1, PAX2, FOXC1, LHFPL3, TBXT, OLIG2, SOX1, AURKB, POU4F1, MSX1, EMX2, HMX1,
DLX6, ALX4, LHX1, LGALSL, DMRTA2, POU4F2, VAX1, LHX9, MOCOS, POU3F2, TBX15, TINAGL1, FOXA1, PLPPR3, LMX1A, HOXD10, ZIC2, LPAR1, TFAP2C, FOXA2, FEZF1, SHOX2, SOX21, INSM1, MNX1,
GFI1, DLX2, CDX2, NEUROD1, VSX2, COL2A1, TFAP2A, SOX17, FOXD3, GSX1, DLEC1, FOXG1, ALX1, PAX9, DLK1, FOXF2, ESRRG, NCOA3, PHOX2B, DLX3, GSC, NEUROG1, TFAP2B, NPPC, ATF3,
SOX9, GATA3, PCDH8, SFRP2, FOS, POU3F3, TBR1, DLX1, TBX3, ISL1, CELSR1, FOXD1, PAX1, HOXD11, NEUROG2, SIM2, DMRT2, GSX2, HOOK2, NR2F2, OLIG3, NR2F1, TBX1, PRRX1, LOXL2,
HAND1, EGR1, LHX6, EBF3, GLI2, MAFB, LHX8, GATA2, RFX4, CXCR4, TBX2, EMX1, TBX4, FZD9, ASCL1, MEIS1, PITX1, EFNA2, PDHX, TLX3, LEF1, POU3F1, TBX5, DBX1, EBF2,
SALL1, HOXC13, EGR3, HOXD13, MECOM, RELN, DMRT3, BHLHE40, MELTF, IGF2, EBF1, IRX1, FGF8, HMGA2, FEV, WT1, IRX3, OSER1, ALX3, ZBTB16, PHOX2A, ZIC4, C1QTNF1, TWIST1, HOXD12,
LHX3, NR4A2, HOXD9, CBLN1, POU4F3, NR5A2, EGR2, SIX2, BARHL1, PXDN, TBX20, HOXC8, TLX1, CDK5R2, NPTX2, HAND2, MYCN, ANK1, HOXB3, IRF4, HMX2, OTP, CDX1, WNT6, PRDM13,
SFRP1, FLI1, ZIC5, PROX1, BHLHE22, HOOK1, PDGFRA, MYOD1, BARX2, OSR2, BMP2, PRDM16, VAX2, BMP7, PAX8, EGR4, SOX14, IGF2BP1, POLR2D, DMRT1, ECEL1, GAD2, ASCL2, ACTA1, GDNF,
LBX1, WNT7B, TAC1, ATOH1, C1QL1, NELL2, HOXC10, LHX4, SP5, HMX3, HNF1B, FOXF1, HOXA7, PTF1A, FRZB, SIX1, NFATC1, SLC18A3, CACNA1E, CXCL12, ZIC3, IRX4, RBFOX1, CYP1B1, PITX3,
TAL1, NFIX, CRABP1, NPTX1, HOXB13, HOXB6, HOXB9, CHST8, GATA5, NTF3, HOXA9, FOSB, NGFR, CHD6, HES5, SIM1, PRPH, VSX1, CXCL10, ESR1, SOX11, GLI3, HLX, GREM1, FOXE1,
FZD10, DLX4, TBX21, SCRT1, GAD1, MRTFA, CDKN2A, SOX3, PRDM1, MYB, HOXB5, ETV4, GATA6, SATB2, HOXD8, EVX2
